# ZNF669 (zinc finger protein 669)

Organism: Homo sapiens
Source: ChEA3 tissue library, hematopoietic
Content: genes co-expressed with the factor in samples of this tissue

Co-expressed genes (300):
RP11-1118M6.2, RP11-113C12.8, AF228730.13, QRSL1P3, KANK4, RP11-374M1.7, LIPE, TCTN2, PDZD2, AGO4, OGA, VWA2, GLYATL1P1, RP11-488L18.6, IL15, AL031601.4, AP000648.6, TRAJ47, TRAJ46, RP3-341D10.1, IGLV3-2, TRAJ45, RP11-250H24.6, AC073464.7, NDUFAF4P4,
KCNH8, RP11-15J10.8, RP11-360O19.5, PLSCR2, RP11-573M3.3, DDX50P1, MRPL37P1, GDAP2, MYO9A, TSPAN10, MCMDC2, C1orf105, CTD-2554C21.1, ELOA2, GGT6, RARRES2P4, SULT2A1, RBL1, IGFL3, TCF23, CCDC27, ADAM29, DNAJC19P6, PROM2, MOGAT3,
PCMTD1P7, RP11-231N9.1, TAS2R12P, AGAP9, NPAT, CTRC, PLEKHB1, AC110926.4, GLYATL1B, TMEM80, CFAP74, RP11-605P22.1, YAF2, GS1-124K5.9, CA5A, GTF2IRD2, EIF3EP2, HAP1, GJC1, MRRF, RP11-15G8.1, SSTR2, RP11-211A18.2, PTPRG, HES2,
ISG20L2, PRKN, ANKRD20A2P, E2F7, CATSPERT, TSLIG3C, UBE3D, PDE4DIPP1, RP11-44F14.1, DNAJB14, RP5-892G5.2, RND1, PDE4C, AKNAD1, LRTOMT, FBXO27, ABCB5, MOBP, TTC23, AC009967.3, ZNF655, SLC28A2, TYRO3, LYRM2, GLB1L3,
ZNF969P, TMEM213, LLPH, ISCA1, TACC2, AF146191.1, SH2D3A, PCDHB1, ATP1B4, TRPV3, SCN7A, PRR4, TPTE2P2, OPA3, GRM7, HAMP, SLC29A4, KIR3DX1, PGBD5, ACER1, SLC7A14, MAPT, ABCA8, PDE6D, RP11-33I11.3,
RP11-58E21.1, ZNF713, TTC16, SEC14L6, SAMD5, COQ6, P2RY12, PIPOX, PHB1P9, RP11-229P13.2, AL049794.1, RIMS2, PLPP2, RP11-307A17.2, RNF222, YWHAQP5, ARHGAP42P5, STRA6, RP11-382D8.5, CHST6, SPRED3, UBR1, GTF2IRD1, KBTBD11-OT1, STRC,
CLDN4, RP11-347C12.3, DMGDH, NPFFR1, PSD, CA6, CTD-2521M24.4, DNAH7, SLC30A2, SLC1A6, SYNPO2L, KCTD1, ANKRD45, RNF207, CH17-140K24.8, CLCN2, DRAXIN, RB1CC1, CCDC24, FLJ42102, HCAR1, KANSL3, ZDHHC8BP, MAEL, FER1L4,
P2RX5-TAX1BP3, CYP4F25P, CHD7, CX3CL1, SLC47A1, MAS1, USHBP1, TMTC3, ZNF99, OR7A19P, TMC7, BSND, USP53, RP11-286N22.8, SLC16A10, AC005086.2, MTCP1, FITM2, AP4S1, GSG1, FBXO48, HMGB1P8, ALDH8A1, DENND2A, GPR83,
SLC13A4, AC074141.1, MEIS1, ZNF382, DACT3, TMEM130, RFTN2, PRSS27, FBXL8, TNNT2, PCDHGA8, MKRN3, SVOP, GTF2IP7, NANOGP1, AARD, TFAP4, RP11-397E7.4, MYH7B, AC016712.1, FBXW10, RP11-313E19.1, CTC-543D15.1, POPDC1, KIF27,
SPATA6L, ZNF793, CFAP251, AF213884.1, C2orf92, ARHGEF4, POLR3A, CAMK2B, HMGB1P39, VSTM4, RP1-296G17.3, ODAPH, RERG, RP11-350D23.4, INCA1, DAPK2, MR1, ZNF483, MDS2, EFCAB12, FUT2, CDCP1, MAPK13, RSPH10B, CAPS,
WBP2NL, MCOLN2, MOCS3, SCIN, WFDC8, LRRC56, PIGR, SNTG1, PTPN22, ZNF490, PYGM, AC009977.1, PRELID3A, ZNF83, NPTXR, SERPINA10, IQANK1, HSD17B13, IGHVII-23-1, BNIP3P28, CCDC38, CFAP221, LEP, VSTM2A, RSPH10B2,
ZIM3, FBLIM1, LINC03042, NMNAT1, RABEPK, PHB1P8, GHR, ATXN2, RP1-34L19.1, Z97634.3, AC092933.4, PAK3, LGI1, ASGR1, GLYATL1, KIF19, ZNF705G, MYO18A, IGSF1, AL360294.1, RPLP0P2, LASP1NB, BMPR1A, IYD, KLC3
